# assembly of large subunit precursor of preribosome

Organism: Saccharomyces cerevisiae S288C
Source: Gene Ontology annotations
Aspect: biological process
Evidence codes: IBA biological aspect of ancestor; IEA electronic annotation; IMP mutant phenotype

The aggregation, arrangement and bonding together of a set of components to form the large subunit precursor of the preribosome.

Genes annotated directly (8):
- DBP10 (ATP-dependent RNA helicase DBP10): involved in, IMP PMID:22735702
- NIP7 (ribosome biosynthesis protein NIP7): involved in, IMP PMID:22735702; IEA
- NOG1 (putative GTPase NOG1): involved in, IMP PMID:22735702; IMP PMID:31909713; IEA
- NOP2 (rRNA (cytosine-C5-)-methyltransferase NOP2): involved in, IMP PMID:22735702
- RLP24 (ATPase-activating ribosome biosynthesis protein): involved in, IMP PMID:22735702; IEA
- RPF2 (rRNA-binding ribosome biosynthesis protein RPF2): involved in, IMP PMID:22735702
- SPB4 (ATP-dependent RNA helicase SPB4): involved in, IMP PMID:22735702
- TIF6 (translation initiation factor 6): involved in, IMP PMID:22735702; IBA

Identifier: GO:1902626
Synonyms: preribosome, large subunit precursor formation
Parent terms: is a protein-RNA complex assembly; part of ribosomal large subunit assembly
